# proteasome regulatory particle assembly

Organism: Rattus norvegicus
Source: Gene Ontology annotations
Aspect: biological process
Evidence codes: IBA biological aspect of ancestor; IEA electronic annotation; ISO sequence orthology; ISS sequence or structural similarity

The aggregation, arrangement and bonding together of a mature, active proteasome regulatory particle complex.

Genes annotated directly (3):
- Psmd10 (proteasome 26S subunit, non-ATPase 10): involved in, ISS; ISO
- Psmd5 (proteasome 26S subunit, non-ATPase 5): involved in, IEA; ISO
- Psmd9 (proteasome 26S subunit, non-ATPase 9): involved in, IEA; ISS; IBA; ISO

Identifier: GO:0070682
Synonyms: proteasome regulatory complex assembly
Parent terms: is a proteasome assembly
